Organism: Homo sapiens
Source: Enrichr library Rare Diseases AutoRIF ARCHS4 Predictions
Set type: genes associated with a disease
Resource: https://amp.pharm.mssm.edu/geneshot/

Genes (200):
TGFB1, MCL1, DNM2, RIN3, TNIP1, HELZ2, EML3, IKZF1, MGAT1, HLA-DRB1, DENND4B, SQOR, GRN, LAPTM5, ADCY7, CYBA, CSK, ARHGEF2, ITGAX, KIAA0040, FMNL1, NADK, TCIRG1, THEMIS2, ADORA2A,
ANAPC2, ARHGEF1, OGFR, PIK3R5, NFKBIE, RPS6KA1, CMTR1, MYO9B, TNFAIP2, KDM2A, FBRS, KLF13, UBALD2, RHOG, ARHGAP30, PILRA, CARD11, MAN2B1, NCF1, TLN1, HLA-E, HLA-B, NCF1B, ELL, NLRC5,
ZC3H12A, ADAR, TRAPPC14, SIPA1, SBNO2, TRAF1, MOGS, PTK2B, MKNK2, TNFRSF14, ANXA11, DCAF15, SLC15A3, SEPTIN9, TYMP, CORO1A, MAPKAPK2, GAK, RASSF5, PACS1, UNC93B1, STAT5A, PPP6R1, PRMT2IP, PPP1R9B,
MBD2, PSD4, HLA-A, STK40, TICAM1, OAS2, NCF1C, APBB1IP, PIK3AP1, PIK3CD, SHKBP1, AKNA, CYTH1, EFHD2, DENND1C, WAS, RASAL3, CH507-9B2.1, TFEB, TYK2, ELF4, EHBP1L1, MYO1G, GPSM3, LRP10,
HCLS1, ALOX5, RNF19B, CCDC88B, RUNX3, IL4R, XAB2, CDC42SE1, LILRB2, IL10RA, LSP1, SUN2, PLEKHO2, RAB35, PBX2, TMC6, ARHGAP4, ARHGEF18, ARRB2, LYN, TLR2, TBC1D2B, ARHGAP45, TEP1, ARAP1,
DOK3, PRKCD, SASH3, ISY1-RAB43, UNC13D, LILRB3, ARHGAP27, FAM53B, ZDHHC5, NFKB1, DOCK8, FURIN, DOCK2, RELB, XXBAC-BPG246D15.9, ZNF710, GRK6, FERMT3, CARMIL2, NUP210, IRF5, NFKB2, TAP1, EHD1, PARP10,
NCKAP1L, MSN, CD48, TRAPPC10, GMIP, PTPN6, RFTN1, PLCB2, ADAM8, AP5B1, LITAF, SH3BP1, GBP2, RELT, ADGRE5, CRTC2, SMAP2, PPM1M, VASP, MOB3A, SPI1, GNAI2, PIM3, CTDSP1, UPF1,
RAPGEF1, TMEM127, NBEAL2, WDR81, STX11, GRK2, NOD2, GRAMD1A, HCK, WIPF1, BCL3, KHNYN, ATP2A3, LGALS9, TNFRSF1B, STAT6, STXBP2, CLASRP, CD53, CYTH4, TRIM25, LCP1, LILRB1, NCF2, PPP1R18

Gene list: Waldenstrom macroglobulinemia
